# familial adult myoclonic epilepsy 6

Organism: Drosophila melanogaster
Source: Alliance of Genome Resources disease annotations
Evidence codes: IEA electronic annotation

A familial adult myoclonic epilepsy that has material basis in a heterozygous 5-bp repeat expansion in the TNRC6A gene on chromosome 16p12.1.

Associated genes (1):
- gw (gawky): implicated via orthology, IEA based on TNRC6A (Hsa)

Identifier: DOID:0111696
Synonyms: BAFME6; benign adult familial myoclonic epilepsy 6; FAME6; familial cortical myoclonic tremor and epilepsy 6; familial cortical myoclonic tremor with epilepsy 6; FCMTE6
Parent terms: is a autosomal dominant disease; is a familial adult myoclonic epilepsy
